pillar of the lateral semicircular canal
Danio rerio, Alliance of Genome Resources curated wild-type expression

Pillar of the semicircular canal around whose perimeter runs the lateral semicircular canal.

Identifier: ZFA:0007055
Synonyms: lateral hub of the semicircular canal; ventral bar; ventral pillar; ventral piller of the semicircular canal
Parent terms: is a pillar of the semicircular canal; part of lateral semicircular canal
Aspect: zebrafish anatomy

Genes expressed here (4):
- atp1a1a.4 (ATPase Na+/K+ transporting subunit alpha 1a, tandem duplicate 4): (Larval:Protruding-mouth, RNA in situ) PMID:24067352
- scn1bb (sodium channel, voltage-gated, type I, beta b): (Larval:Day 5, immunohistochemistry) PMID:19020043
- slc12a2 (solute carrier family 12 member 2): (Larval:Day 6, immunohistochemistry) PMID:19633174
- vcanb (versican b): (Larval:Day 4, RNA in situ) PMID:31180326
